Kinase: MAP3K14 (mitogen-activated protein kinase kinase kinase 14)
Species: Homo sapiens
Database: KEA3, GTEx.coexp library
Content: genes co-expressed with the kinase across GTEx samples

Co-expressed genes (300):
CKM, IRAK2, MKNK2, CTDNEP1, MACROD1, DHX37, C2orf68, NRAP, MIDN, UBE2G1, MAP3K20-AS1, OPTN, MAPK12, OSBPL11, PM20D2, PCBP1, GYG1, CYB5R1, ZNF672, LINC01996, PPTC7, CFAP61, MIF4GD, YBX3, TRIM63,
PFKM, PCNT, EPS15L1, KCNJ11, PROB1, EYA4, AMPD3, RPAP1, TNNC2, WNT9A, ILRUN, CHRNA10, RAB12, DDX19A, PSMA7, MLXIP, NXN, BEST3, SSH2, MYO18A, BICRA, PANK4, CHMP6, PSMD11, KPNA6,
TRIP10, DNASE1L1, PACSIN3, PNRC1, CARM1, ENO3, DES, MAF1, ASB2, PSMC1, FLII, GTF2IRD1, SH2D1B, USP19, HSPBAP1, IP6K3, TRDN, CYREN, PRDM15, NRDC, DAP3, RYR1, CDK5RAP1, RAPSN, TIMM44,
CDK11B, RPAP3, HEXIM2, EHBP1L1, RASA4B, EGLN1, MYBPC1, LINGO4, RNF31, SLC22A5, CHMP1B, CMYA5, UBOX5, SH2B2, POPDC3, E2F6, AMOTL1, TRPT1, BCL2L12, PRKAG3, FEM1A, SLC35A4, THRAP3, MAPKAPK2, TFEB,
RELB, HDAC4, TOM1, FBXO10, TNNI2, PPP3CC, TOX4, NFATC3, B4GALT5, RPS6KA3, COX10, PGM1, STAC3, LBX1, CHRND, ZNF79, LSM10, TMEM161A, RASA4, HSPB8, PATL1, DNMT3A, MAP2K7, NFKB2, PLEKHF1,
PLCD4, ANKRD9, C19orf47, PSMD3, P2RY2, KLHL40, IFRD2, TMEM11, RAF1, NPLOC4, TMEM233, PTCD1, TAF12-DT, EFTUD2, RAD23A, COPS3, PYGM, TTN, TNIP2, QRSL1, MYF6, CFLAR, APBA3, TADA2B, KLHL30,
ARAF, CUL4A, GLRX, SNHG16, UTP11, TEAD4, RRP12, RBM15, ZNF865, USP13, PGPEP1L, AGO2, NR2C2, MYOD1, MYOZ1, OBSCN, EMC6, KARS1, PTGES3L, PHKG1, ASB12, UBAC1, CDK8, DNTTIP1, RAPGEF1,
LIX1L-AS1, ABCF1, TACC2, DCAF6, HIF1AN, CCDC32, KCMF1, KLHL21, EIF2B5, NEB, MRPL38, ANKRD23, FHL3, MRLN, TPM3, RPUSD4, BRD4, COQ8A, PDLIM3, NKIRAS2, HIGD2A, MTMR14, SPTB, ALKBH1, TRIM52-AS1,
LINC02035, TNNT3, ITIH6, ASB8, KEAP1, IL6R, SMTNL2, RPP25L, CLIP1, ZNF787, CHRNB1, TIMM29, ESRRA, MIOS, PDE4D, PSMD13, TNNT1, CACNG6, DUSP13B, FASTKD4, TMEM201, ECPAS, STK40, POPDC1-AS1, CLTCL1,
PRCC, ALPK3, AIMP2, HJV, RAI1-AS1, STRN3, JPH1, ASB5, RBM38, ABCB7, NFATC1, TIMM17B, ZNF784, GNPAT, ATP2A1-AS1, YY1AP1, STRIT1, FLAD1, WDR74, POLR3E, ADSL, KANSL2, MAST2, CACNG1, TMOD4,
PSMD7, KPNA1, KLF10, MRPL14, ILKAP, SLC29A2, EIF4EBP3, ZBTB43, SGF29, CAND2, ADRM1, USP38, PRICKLE3, DIAPH1, PARVB, SYPL2, SVIL, PRKAR2A, WHAMM, NSUN5, RNF123, USP39, SLC2A4, TRIM54, MYO18B,
RC3H1, UCP3, POLG, KPNA4, DPP9, PPP1R27, ASH1L-AS1, DDX59, RP9, METTL22, MYPN, TRIM72, PLAA, NOP9, ARIH2, DPH2, PSME4, RRP8, JSRP1, THOC6, KLHL41, MRPS18A, PDE7A, DEDD, LONRF3
